GO term: aromatic-amino-acid:2-oxoglutarate transaminase activity
Species: Pseudomonas aeruginosa PAO1
Database: Gene Ontology annotations
Description: Catalysis of the reaction: an L-alpha aromatic amino acid + 2-oxoglutarate = an aromatic oxo acid + L-glutamate.
Identifier: GO:0008793
Synonyms: aromatic amino acid aminotransferase activity; aromatic amino acid transferase activity; aromatic aminotransferase activity; aromatic-amino-acid:2-oxoglutarate aminotransferase activity
Parent terms: is a amino acid transaminase activity
Child terms with annotated genes: L-tyrosine:2-oxoglutarate transaminase activity (2)
Aspect: molecular function
Evidence codes: IEA electronic annotation

Genes annotated directly (1):
- phhC (aromatic amino acid aminotransferase): enables, IEA

Further genes annotated to more specific terms (1):
- PA3139 (aspartate aminotransferase)
